Disease: adult-onset proximal spinal muscular atrophy, autosomal dominant
Species: Homo sapiens
Database: GenCC gene-disease validity submissions
Identifier: MONDO:0008453

Genes (1):
- VAPB (VAMP associated protein B and C): supportive (autosomal dominant, Orphanet) PMID:15372378 PMID:24212516
